Hyperaldosteronism
Homo sapiens, DisGeNET, curated associations

UMLS: C0020428
Class: Disease or Syndrome

Associated genes (6):
- CYP11B1 (cytochrome P450 family 11 subfamily B member 1): score 0.43; CTD; 1 papers
- CACNA1D (calcium voltage-gated channel subunit alpha1 D): score 0.41; CTD; 1 papers
- CYP11B2 (cytochrome P450 family 11 subfamily B member 2): score 0.40; CTD; 1 papers
- CLCN2 (chloride voltage-gated channel 2): score 0.32; CTD; 1 papers
- ATP2B3 (ATPase plasma membrane Ca2+ transporting 3): score 0.31; CTD; 1 papers
- ATP1A1 (ATPase Na+/K+ transporting subunit alpha 1): score 0.30; CTD; 1 papers
